Organism: Rattus norvegicus
Source: miRDB v6.0
Method: targets predicted by MirTarget, scored from 50 to 100; a score above 80 is most likely real

Predicted targets, score 80 to 90 (12):
Cnot9, Col5a2, Csnk2a2, Eya4, Itfg1, Nlk, Pak5, Rbm14, Snrk, Sox5, Ube2v1, Vav3

Predicted targets, score 90 to 100 (3):
- Ets1 (ETS proto-oncogene 1, transcription factor)
- Slc39a3 (solute carrier family 39 member 3)
- Stc1 (stanniocalcin 1)

Transcript models since retired from RefSeq, score 80 or more (1):
NM_001107035

microRNA: rno-miR-208b-3p
